Phenotype: absent intersomitic vessel
Species: Xenopus laevis
Database: Xenbase phenotype annotations
Description: Absence of intersomitic vessel.
Identifier: XPO:0125390
Synonyms: missing intersomitic vessel

Genes whose perturbation gives this phenotype (6):
- apln.L (apelin L homeolog): morpholino injection PMID:17412318
- apln.S (apelin S homeolog): morpholino injection PMID:17412318
- aplnr.L (apelin receptor L homeolog): morpholino injection PMID:17412318
- aplnr.S (apelin receptor S homeolog): morpholino injection PMID:17412318
- vegfa.L (vascular endothelial growth factor A L homeolog): morpholino injection PMID:17412318
- vegfa.S (vascular endothelial growth factor A S homeolog): morpholino injection PMID:17412318
